Curated Gene Ontology annotations of one organism
Evidence codes: ISS sequence or structural similarity

mitochondrial inner membrane (cellular component, GO:0005743)
- MT-CO2 (Cytochrome c oxidase subunit 2): located in, ISS

respiratory chain complex IV (cellular component, GO:0045277)
- MT-CO2: part of, ISS

cytochrome-c oxidase activity (molecular function, GO:0004129)
- MT-CO2: enables, ISS; contributes to, ISS

Organism: Maxomys surifer
